Organism: Homo sapiens
Source: Harmonizome dataset DisGeNET Gene-Disease Associations
Set type: disease
Association: gene-disease associations curated from genetic association studies
Measurement: genetic association by data aggregation from genome-wide association and other genetic association studies

Genes (12):
NSD2, IGF1R, ADAMTSL1, PIK3R1, CTBP1, FGFRL1, PITX2, CYP1B1, FOXC1, LETM1, COL1A1, CPLX1

Set: Rieger Eye Malformation Sequence
Link: https://www.disgenet.org/browser/0/1/0/C3495489
